postsynaptic endosome
Homo sapiens, Harmonizome dataset SynGO Synaptic Gene Annotations

Set type: biological term
Association: gene-biological terms associations from curated gene annotations
Measurement: association by literature curation

Genes (7):
- NSG1 (neuronal vesicle trafficking associated 1)
- AGAP1 (ArfGAP with GTPase domain, ankyrin repeat and PH domain 1)
- KIF21B (kinesin family member 21B)
- CLSTN1 (calsyntenin 1)
- PIK3C3 (phosphatidylinositol 3-kinase catalytic subunit type 3)
- SH3GL3 (SH3 domain containing GRB2 like 3, endophilin A3)
- NOL3 (nucleolar protein 3)
